# SK-NEP-1

Organism: Homo sapiens
Source: Harmonizome dataset GDSC Cell Line Gene Expression Profiles
Set type: cell line
Association: gene-cell line associations by differential expression of gene across cell lines
Measurement: gene expression by microarray

disease: Wilmstumor (kidney primary) (Cell Line Ontology, CLO_0009055)

High expression (193):
PAX7, MYOM2, GRM2, NRDC, RFPL1S, PDS5B, DAB1, EZH2, IMMT, ACACB, FSCN3, WDR12, GNGT2, UTS2, FCGRT, PTGER3, HP1BP3, ASAP1, RPA2, TIA1, HAP1, MRPS31, ALG6, CER1, OR7E19P,
CENPS, POU3F3, DAPK2, ZNF202, HTR6, OTUD3, SYN1, MDN1, NUP205, FSCN2, CEP192, NCKAP1L, PDCD1, RAC3, GRM8, KNTC1, EXO1, E2F6, SNRPF, BRIP1, MAP3K15, FZD8, KCNAB3, GNA14, UPF3B,
GP9, NEFH, ULK2, NELL2, CDK3, PPP1R1A, MED23, ANAPC1, LTB4R2, MRPL20, STARD13, TRPM4, AMPD1, CUX2, SLC7A10, GJA5, CEP83, AKAP7, CCDC71, ADRB3, ZNF207, CLUL1, NKX2-2, SLC24A3, WBP4,
SRD5A3, DET1, XRCC5, THOC1, KCNH1, ULBP1, DCC, NASP, ZNF3, POLA1, HOOK1, FAT4, SPART, RFC2, USP29, XPO7, ZNF195, GLG1, ANKLE2, LMBRD1, ZMYM2, RFXAP, MDFI, ZDHHC3, PCDH17,
ANGEL2, SRSF1, PAN2, POLR2F, GFI1B, ZBED4, ZNF286A, FLRT2, USPL1, CAMK1G, JADE3, ZNF507, EP400, CCDC14, KLHL1, QTMAN, KATNA1, CUL1, SAP18, KPNA3, POU3F1, KLRG1, OSGEPL1, SLC35F2, KLRA1P,
PPP4R3B, HAO1, SNUPN, DNAJC7, TRMT9B, RBM25, KLF15, MAFB, MFAP1, GYG2, TAS2R10, MGAT3, RIF1, GABRR2, TUT4, RPGRIP1, LRRC40, CEP162, SLC35E2A, ECD, GLYAT, RBPJL, OR10J1, PHKA2, MTERF3,
ELP1, ZNF84, SMAD4, GFRA3, PCMTD2, KMO, BPHL, ZBTB39, ID2B, PPP1CC, JRK, SPAST, BCL11B, PRDM11, HBBP1, TP53AIP1, HOXD13, GOLGA8A, GET1, FLJ42627, SORD, CALCRL, CCKBR, FUS, ASIC2,
DCAKD, ZNF236, ZNF41, CNTNAP2, HACD3, HTATSF1, OLFML3, KIT, ZNF711, DLG2, SPAG5, LILRA3, PDE1B, MS4A2, GOLGA8B, EIF2B4, CRYZL1, IFT88

Low expression (101):
- LGTN (ligatin)
- PSIP1 (PC4 and SRSF1 interacting protein 1)
- ERAP1 (endoplasmic reticulum aminopeptidase 1)
- MRPS14 (mitochondrial ribosomal protein S14)
- CCPG1 (cell cycle progression 1)
- AVPI1 (arginine vasopressin induced 1)
- PLCB3 (phospholipase C beta 3)
- ASTE1 (asteroid structure-specific endonuclease 1)
- NFKB1 (nuclear factor kappa B subunit 1)
- HIF1AN (hypoxia inducible factor 1 subunit alpha inhibitor)
- SLC12A2 (solute carrier family 12 member 2)
- ARL15 (ARF like GTPase 15)
- RRAGA (Ras related GTP binding A)
- GFER (growth factor, augmenter of liver regeneration)
- TAX1BP1 (Tax1 binding protein 1)
- XAB2 (XPA binding protein 2)
- SEC61A1 (SEC61 translocon subunit alpha 1)
- ACBD3 (acyl-CoA binding domain containing 3)
- GSPT1 (G1 to S phase transition 1)
- NFAT5 (nuclear factor of activated T cells 5)
- PDGFB (platelet derived growth factor subunit B)
- INPP1 (inositol polyphosphate-1-phosphatase)
- CTDP1 (CTD phosphatase 1)
- SKAP2 (src kinase associated phosphoprotein 2)
- SETD6 (SET domain containing 6, protein lysine methyltransferase)
- NOMO2 (NODAL modulator 2)
- SQSTM1 (sequestosome 1)
- SAR1B (secretion associated Ras related GTPase 1B)
- PDLIM2 (PDZ and LIM domain 2)
- MNX1 (motor neuron and pancreas homeobox 1)
- ZKSCAN3 (zinc finger with KRAB and SCAN domains 3)
- ABHD4 (abhydrolase domain containing 4, N-acyl phospholipase B)
- COL1A1 (collagen type I alpha 1 chain)
- WDR41 (WD repeat domain 41)
- LRRC1 (leucine rich repeat containing 1)
- SDF2L1 (stromal cell derived factor 2 like 1)
- CTSL (cathepsin L)
- OSTF1 (osteoclast stimulating factor 1)
- EGR1 (early growth response 1)
- COPG1 (coat protein complex I subunit gamma 1)
- TPRA1 (transmembrane protein adipocyte associated 1)
- DNASE1L1 (deoxyribonuclease 1 like 1)
- SRP19 (signal recognition particle 19)
- KLHL2 (kelch like family member 2)
- FBXL12 (F-box and leucine rich repeat protein 12)
- EXOC3 (exocyst complex component 3)
- HIVEP2 (HIVEP zinc finger 2)
- BTD (biotinidase)
- SPCS3 (signal peptidase complex subunit 3)
- WARS1 (tryptophanyl-tRNA synthetase 1)
- HEXA (hexosaminidase subunit alpha)
- GBF1 (golgi brefeldin A resistant guanine nucleotide exchange factor 1)
- UBA7 (ubiquitin like modifier activating enzyme 7)
- CYLD (CYLD lysine 63 deubiquitinase)
- GM2A (ganglioside GM2 activator)
- UBXN6 (UBX domain protein 6)
- BLCAP (BLCAP apoptosis inducing factor)
- JUNB (JunB proto-oncogene, AP-1 transcription factor subunit)
- LRP10 (LDL receptor related protein 10)
- HSPA4L (heat shock protein family A (Hsp70) member 4 like)
- SFXN1 (sideroflexin 1)
- GBE1 (1,4-alpha-glucan branching enzyme 1)
- MAP3K20 (mitogen-activated protein kinase kinase kinase 20)
- HOXA5 (homeobox A5)
- TSC22D2 (TSC22 domain family member 2)
- ECI1 (enoyl-CoA delta isomerase 1)
- MARCHF3 (membrane associated ring-CH-type finger 3)
- FAM120A (family with sequence similarity 120 member A)
- C1RL (complement C1r subcomponent like)
- SNAP29 (synaptosome associated protein 29)
- CYP1A1 (cytochrome P450 family 1 subfamily A member 1)
- SFMBT1 (Scm like with four mbt domains 1)
- SPAG1 (sperm associated antigen 1)
- SERP1 (stress associated endoplasmic reticulum protein 1)
- TMEM127 (transmembrane protein 127)
- PPP1R15A (protein phosphatase 1 regulatory subunit 15A)
- MYO7B (myosin VIIB)
- VEGFC (vascular endothelial growth factor C)
- GAD1 (glutamate decarboxylase 1)
- DDIT4 (DNA damage inducible transcript 4)
- PAX1 (paired box 1)
- PBX3 (PBX homeobox 3)
- GPR19 (G protein-coupled receptor 19)
- RAPGEF5 (Rap guanine nucleotide exchange factor 5)
- POLD4 (DNA polymerase delta 4, accessory subunit)
- MT1H (metallothionein 1H)
- SPRY1 (sprouty RTK signaling antagonist 1)
- TUT1 (terminal uridylyl transferase 1, U6 snRNA-specific)
- SERPINB8 (serpin family B member 8)
- BHLHE40 (basic helix-loop-helix family member e40)
- N4BP1 (NEDD4 binding protein 1)
- ING2 (inhibitor of growth family member 2)
- PGAP6 (post-GPI attachment to proteins 6)
- MTMR7 (myotubularin related protein 7)
- LSR (lipolysis stimulated lipoprotein receptor)
- CTSE (cathepsin E)
- DAP (death associated protein)
- HSPA1B (heat shock protein family A (Hsp70) member 1B)
- NIPSNAP3B (nipsnap homolog 3B)
- DCTD (dCMP deaminase)
- NR1D2 (nuclear receptor subfamily 1 group D member 2)
